Organism: Homo sapiens
Source: Gene Ontology annotations (part 3 of 3)
Aspect: cellular component
Evidence codes: HDA high-throughput direct assay; IBA biological aspect of ancestor; IDA direct assay; IEA electronic annotation; IMP mutant phenotype; IPI physical interaction; ISS sequence or structural similarity; NAS non-traceable author statement; TAS traceable author statement

Complexes and other annotated entities, continued:
- HSALNT0348606: located in, IEA
- HSALNT0349444: located in, IEA
- HSALNT0349445: located in, IEA
- HSALNT0349446: located in, IEA
- HSALNT0349447: located in, IEA
- HSALNT0349448: located in, IEA
- HSALNT0349449: located in, IEA
- HSALNT0349450: located in, IEA
- HSALNT0349451: located in, IEA
- HSALNT0349452: located in, IEA
- HSALNT0349453: located in, IEA
- HSALNT0349454: located in, IEA
- HSALNT0349455: located in, IEA
- HSALNT0349457: located in, IEA
- HSALNT0349479: located in, IEA
- HSALNT0349481: located in, IEA
- HSALNT0349483: located in, IEA
- HSALNT0352765: located in, IEA
- HSALNT0355465: located in, IEA
- HSALNT0355470: located in, IEA
- HSALNT0356802: located in, IEA
- HSALNT0359556: located in, IEA
- HSALNT0359557: located in, IEA
- HSALNT0361047: located in, IEA
- HSALNT0361048: located in, IEA
- HSALNT0361049: located in, IEA
- HSALNT0361050: located in, IEA
- HSALNT0361058: located in, IEA
- HSALNT0363079: located in, IEA
- HSALNT0363080: located in, IEA
- HSALNT0363081: located in, IEA
- HSALNT0363082: located in, IEA
- HSALNT0363083: located in, IEA
- HSALNT0363085: located in, IEA
- HSALNT0363086: located in, IEA
- HSALNT0363088: located in, IEA
- HSALNT0363093: located in, IEA
- HSALNT0363096: located in, IEA
- HSALNT0363098: located in, IEA
- HSALNT0363100: located in, IEA
- HSALNT0363102: located in, IEA
- HSALNT0363103: located in, IEA
- HSALNT0363105: located in, IEA
- HSALNT0363107: located in, IEA
- HSALNT0363109: located in, IEA
- HSALNT0363110: located in, IEA
- HSALNT0363111: located in, IEA
- HSALNT0363112: located in, IEA
- HSALNT0363113: located in, IEA
- HSALNT0363114: located in, IEA
- HSALNT0363115: located in, IEA
- HSALNT0363116: located in, IEA
- HSALNT0363119: located in, IEA
- HSALNT0363134: located in, IEA
- HSALNT0363136: located in, IEA
- HSALNT0365062: located in, IEA
- HSALNT0366440: located in, IEA
- HSALNT0368775: located in, IEA
- HSALNT0370999: located in, IEA
- HSALNT0371000: located in, IEA
- HSALNT0371001: located in, IEA
- HSALNT0377495: located in, IEA
- HSALNT0377500: located in, IEA
- HSALNT0378854: located in, IEA
- HSALNT0378855: located in, IEA
- HSALNT0379223: located in, IEA
- HSALNT0379226: located in, IEA
- HSALNT0379227: located in, IEA
- HSALNT0379229: located in, IEA
- HSALNT0379230: located in, IEA
- HSALNT0379231: located in, IEA
- HSALNT0379234: located in, IEA
- HSALNT0379235: located in, IEA
- HSALNT0379238: located in, IEA
- HSALNT0379275: located in, IEA
- HSALNT0379276: located in, IEA
- HSALNT0379277: located in, IEA
- HSALNT0379278: located in, IEA
- HSALNT0379279: located in, IEA
- HSALNT0379280: located in, IEA
- HSALNT0379281: located in, IEA
- HSALNT0379284: located in, IEA
- HSALNT0379285: located in, IEA
- HSALNT0379286: located in, IEA
- HSALNT0379287: located in, IEA
- HSALNT0379288: located in, IEA
- HSALNT0379289: located in, IEA
- HSALNT0379290: located in, IEA
- HSALNT0379291: located in, IEA
- HSALNT0380006: located in, IEA
- HSALNT0380129: located in, IEA
- HSALNT0380144: located in, IEA
- HSALNT0380154: located in, IEA
- HSALNT0380975: located in, IEA
- HSALNT0382301: located in, IEA
- HSALNT0382302: located in, IEA
- HSALNT0382303: located in, IEA
- HSALNT0382662: located in, IEA
- HSALNT0382663: located in, IEA
- HSALNT0382664: located in, IEA
- HSALNT0384027: located in, IEA
- HSALNT0384028: located in, IEA
- HSALNT0384029: located in, IEA
- HSALNT0384057: located in, IEA
- HSALNT0384058: located in, IEA
- HSALNT0388718: located in, IEA
- HSALNT0388719: located in, IEA
- HSALNT0388730: located in, IEA
- HSALNT0388731: located in, IEA
- HSALNT0388732: located in, IEA
- HSALNT0388733: located in, IEA
- HSALNT0388737: located in, IEA
- HSALNT0388738: located in, IEA
- HSALNT0388751: located in, IEA
- HSALNT0388755: located in, IEA
- HSALNT0388756: located in, IEA
- HSALNT0388784: located in, IEA
- HSALNT0388903: located in, IEA
- HSALNT0390027: located in, IEA
- HSALNT0390028: located in, IEA
- HSALNT0390029: located in, IEA
- HSALNT0390030: located in, IEA
- HSALNT0390031: located in, IEA
- HSALNT0390032: located in, IEA
- HSALNT0390033: located in, IEA
- HSALNT0390034: located in, IEA
- HSALNT0390036: located in, IEA
- HSALNT0390040: located in, IEA
- HSALNT0390042: located in, IEA
- HSALNT0391099: located in, IEA
- HSALNT0391100: located in, IEA
- HSALNT0391752: located in, IEA
- HSALNT0391754: located in, IEA
- HSALNT0391763: located in, IEA
- HSALNT0392879: located in, IEA
- HSALNT0393541: located in, IEA
- HSALNT0393542: located in, IEA
- HSALNT0394476: located in, IEA
- HSALNT0394494: located in, IEA
- HSALNT0394495: located in, IEA
- HSALNT0394496: located in, IEA
- HSALNT0394500: located in, IEA
- HSALNT0394501: located in, IEA
- HSALNT0394502: located in, IEA
- HSALNT0394504: located in, IEA
- HSALNT0394507: located in, IEA
- HSALNT0394509: located in, IEA
- HSALNT0394510: located in, IEA
- HSALNT0397928: located in, IEA
- HSALNT0400872: located in, IEA
- HSALNT0400873: located in, IEA
- HSALNT0400875: located in, IEA
- HSALNT0400876: located in, IEA
- HSALNT0400905: located in, IEA
- HSALNT0400954: located in, IEA
- HSALNT0400992: located in, IEA
- HSALNT0401540: located in, IEA
- HSALNT0403671: located in, IEA
- HSALNT0403672: located in, IEA
- HSALNT0407338: located in, IEA
- HSALNT0407340: located in, IEA
- HSALNT0407342: located in, IEA
- KCNQ1 opposite strand/antisense transcript 1 (KCNQ1OT1): located in, IEA
- LHRI_LNC1836.16: located in, IEA
- lncAB103.1: located in, IEA
- lncAB103.2: located in, IEA
- lncAB11.1: located in, IEA
- lncAB11.2: located in, IEA
- lncAB240.2: located in, IEA
- lncAB360.1: located in, IEA
- lncRNA: located in, IEA
- long intergenic non-protein coding RNA 1151: located in, IEA
- long intergenic non-protein coding RNA 1151 (LINC01151): located in, IEA
- long intergenic non-protein coding RNA 1905: located in, IEA
- long intergenic non-protein coding RNA 2151: located in, IEA
- long non-coding RNA NONHSAT023682.2: located in, IEA
- long non-coding RNA NONHSAT093857.2: located in, IEA
- long non-coding RNA NONHSAT148593.1: located in, IEA
- long non-coding RNA NONHSAT149217.1: located in, IEA
- long non-coding RNA NONHSAT152559.1: located in, IEA
- long non-coding RNA NONHSAT152561.1: located in, IEA
- long non-coding RNA NONHSAT158810.1: located in, IEA
- long non-coding RNA NONHSAT165394.1: located in, IEA
- long non-coding RNA NONHSAT170549.1: located in, IEA
- long non-coding RNA NONHSAT170551.1: located in, IEA
- long non-coding RNA NONHSAT170552.1: located in, IEA
- long non-coding RNA NONHSAT174829.1: located in, IEA
- long non-coding RNA NONHSAT174938.1: located in, IEA
- long non-coding RNA NONHSAT174939.1: located in, IEA
- long non-coding RNA NONHSAT199939.1: located in, IEA
- long non-coding RNA NONHSAT209385.1: located in, IEA
- long non-coding RNA NONHSAT209389.1: located in, IEA
- long non-coding RNA NONHSAT209390.1: located in, IEA
- long non-coding RNA NONHSAT223133.1: located in, IEA
- Long non-coding sense-intronic RNA Kcnq1ot1: located in, IEA
- maternally expressed 8, small nucleolar RNA host gene: located in, IEA
- maternally expressed 8, small nucleolar RNA host gene (MEG8): located in, IEA
- mgh28S-2410 small nucleolar RNA: located in, IEA
- miRNA (ENSG00000280968.1): located in, IEA
- MPP10 complex: located in, NAS PMID:12655004
- NIFK antisense RNA 1: located in, IEA
- NLRP1 inflammasome: located in, NAS PMID:28263976
- non-coding RNA: located in, IEA
- non-protein coding lnc-ADAM10-4:1: located in, IEA
- non-protein coding lnc-ALB-1:2: located in, IEA
- non-protein coding lnc-ALB-1:6: located in, IEA
- non-protein coding lnc-AMIGO2-6:1: located in, IEA
- non-protein coding lnc-ARHGEF6-4:1: located in, IEA
- non-protein coding lnc-ARID3B-2:2: located in, IEA
- non-protein coding lnc-ATP1A1-3:1: located in, IEA
- non-protein coding lnc-ATRN-3:1: located in, IEA
- non-protein coding lnc-B3GAT2-4:1: located in, IEA
- non-protein coding lnc-B3GNT5-11:17: located in, IEA
- non-protein coding lnc-C11orf54-1:2: located in, IEA
- non-protein coding lnc-C15orf41-10:1: located in, IEA
- non-protein coding lnc-C17orf98-1:2: located in, IEA
- non-protein coding lnc-C17orf98-1:4: located in, IEA
- non-protein coding lnc-C7orf33-5:1: located in, IEA
- non-protein coding lnc-C8orf76-4:1: located in, IEA
- non-protein coding lnc-CADM1-4:10: located in, IEA
- non-protein coding lnc-CADM1-4:11: located in, IEA
- non-protein coding lnc-CADM1-4:12: located in, IEA
- non-protein coding lnc-CADM1-4:13: located in, IEA
- non-protein coding lnc-CADM1-4:8: located in, IEA
- non-protein coding lnc-CCT8-4:1: located in, IEA
- non-protein coding lnc-CENPP-20:11: located in, IEA
- non-protein coding lnc-CENPP-20:15: located in, IEA
- non-protein coding lnc-CENPP-20:20: located in, IEA
- non-protein coding lnc-CENPP-20:22: located in, IEA
- non-protein coding lnc-CEP57L1-4:1: located in, IEA
- non-protein coding lnc-CSNK1A1-8:1: located in, IEA
- non-protein coding lnc-CTR9-1:2: located in, IEA
- non-protein coding lnc-DPH5-1:4: located in, IEA
- non-protein coding lnc-DPH5-1:5: located in, IEA
- non-protein coding lnc-DTWD2-1:10: located in, IEA
- non-protein coding lnc-DTWD2-1:9: located in, IEA
- non-protein coding lnc-EPHA3-1:1: located in, IEA
- non-protein coding lnc-EPN2-3:3: located in, IEA
- non-protein coding lnc-FAM83A-2:1: located in, IEA
- non-protein coding lnc-FAM83A-2:2: located in, IEA
- non-protein coding lnc-FAM83A-2:4: located in, IEA
- non-protein coding lnc-FEZF2-7:1: located in, IEA
- non-protein coding lnc-FN1-6:1: located in, IEA
- non-protein coding lnc-FOXQ1-15:1: located in, IEA
- non-protein coding lnc-GADL1-8:1: located in, IEA
- non-protein coding lnc-GMDS-20:4: located in, IEA
- non-protein coding lnc-GNG5-9:8: located in, IEA
- non-protein coding lnc-GPATCH2-9:1: located in, IEA
- non-protein coding lnc-GPN3-3:5: located in, IEA
- non-protein coding lnc-GRAP-1:1: located in, IEA
- non-protein coding lnc-GRAP-7:2: located in, IEA
- non-protein coding lnc-GRIA3-3:1: located in, IEA
- non-protein coding lnc-GUCA1C-3:1: located in, IEA
- non-protein coding lnc-HGSNAT-5:1: located in, IEA
- non-protein coding lnc-HMGB3-1:3: located in, IEA
- non-protein coding lnc-HMGN1-1:2: located in, IEA
- non-protein coding lnc-HOXB1-2:1: located in, IEA
- non-protein coding lnc-IL13RA2-8:1: located in, IEA
- non-protein coding lnc-IL31RA-1:9: located in, IEA
- non-protein coding lnc-JADE1-5:1: located in, IEA
- non-protein coding lnc-KIF16B-9:1: located in, IEA
- non-protein coding lnc-LIPG-13:1: located in, IEA
- non-protein coding lnc-LIPG-13:3: located in, IEA
- non-protein coding lnc-LRRC38-8:1: located in, IEA
- non-protein coding lnc-LRRC75A-1:1: located in, IEA
- non-protein coding lnc-LRRC8C-3:4: located in, IEA
- non-protein coding lnc-MANEA-17:1: located in, IEA
- non-protein coding lnc-MOS-1:1: located in, IEA
- non-protein coding lnc-MOS-1:2: located in, IEA
- non-protein coding lnc-MPP7-5:1: located in, IEA
- non-protein coding lnc-MRPL19-7:1: located in, IEA
- non-protein coding lnc-NUF2-7:1: located in, IEA
- non-protein coding lnc-NUP62-2:1: located in, IEA
- non-protein coding lnc-ODC1-2:4: located in, IEA
- non-protein coding lnc-OR2B6-2:1: located in, IEA
- non-protein coding lnc-PADI6-3:3: located in, IEA
- non-protein coding lnc-PHB2-1:6: located in, IEA
- non-protein coding lnc-PHF14-12:2: located in, IEA
- non-protein coding lnc-PHKA1-3:1: located in, IEA
- non-protein coding lnc-PLXDC2-4:1: located in, IEA
- non-protein coding lnc-POU3F3-12:1: located in, IEA
- non-protein coding lnc-PRICKLE2-4:1: located in, IEA
- non-protein coding lnc-RAB12-9:1: located in, IEA
- non-protein coding lnc-RBMS3-4:1: located in, IEA
- non-protein coding lnc-RCN1-6:2: located in, IEA
- non-protein coding lnc-RPL17-2:1: located in, IEA
- non-protein coding lnc-RPL17-2:2: located in, IEA
- non-protein coding lnc-RPL17-2:3: located in, IEA
- non-protein coding lnc-RPL17-2:4: located in, IEA
- non-protein coding lnc-RPL17-2:5: located in, IEA
- non-protein coding lnc-RPL39-1:2: located in, IEA
- non-protein coding lnc-RPS13-1:6: located in, IEA
- non-protein coding lnc-RTL1-17:1: located in, IEA
- non-protein coding lnc-SETD7-3:12: located in, IEA
- non-protein coding lnc-SHF-1:1: located in, IEA
- non-protein coding lnc-SLC35F5-20:1: located in, IEA
- non-protein coding lnc-SLC5A10-3:1: located in, IEA
- non-protein coding lnc-SLC5A10-3:2: located in, IEA
- non-protein coding lnc-SLC7A7-1:6: located in, IEA
- non-protein coding lnc-SLC7A7-1:7: located in, IEA
- non-protein coding lnc-SNAPC5-4:1: located in, IEA
- non-protein coding lnc-SNAPC5-4:2: located in, IEA
- non-protein coding lnc-SNAPC5-4:3: located in, IEA
- non-protein coding lnc-SNRPN-1:10: located in, IEA
- non-protein coding lnc-SNRPN-1:11: located in, IEA
- non-protein coding lnc-SNRPN-1:13: located in, IEA
- non-protein coding lnc-SNRPN-1:14: located in, IEA
- non-protein coding lnc-SNRPN-8:117: located in, IEA
- non-protein coding lnc-SNRPN-8:125: located in, IEA
- non-protein coding lnc-SNRPN-8:151: located in, IEA
- non-protein coding lnc-SNRPN-8:152: located in, IEA
- non-protein coding lnc-SNRPN-8:159: located in, IEA
- non-protein coding lnc-SNRPN-8:160: located in, IEA
- non-protein coding lnc-SNRPN-8:166: located in, IEA
- non-protein coding lnc-SNRPN-8:25: located in, IEA
- non-protein coding lnc-SNRPN-8:87: located in, IEA
- non-protein coding lnc-SNRPN-8:88: located in, IEA
- non-protein coding lnc-SNRPN-8:89: located in, IEA
- non-protein coding lnc-SNRPN-8:90: located in, IEA
- non-protein coding lnc-SNRPN-8:91: located in, IEA
- non-protein coding lnc-SNRPN-8:94: located in, IEA
- non-protein coding lnc-SPEF2-2:1: located in, IEA
- non-protein coding lnc-STARD4-6:1: located in, IEA
- non-protein coding lnc-SYNE2-3:1: located in, IEA
- non-protein coding lnc-SYNE2-3:2: located in, IEA
- non-protein coding lnc-SYNE2-3:5: located in, IEA
- non-protein coding lnc-SYNE2-3:7: located in, IEA
- non-protein coding lnc-TC2N-3:1: located in, IEA
- non-protein coding lnc-TLCD1-1:3: located in, IEA
- non-protein coding lnc-TLCD1-1:4: located in, IEA
- non-protein coding lnc-TLE3-6:10: located in, IEA
- non-protein coding lnc-TLE3-6:4: located in, IEA
- non-protein coding lnc-TLE3-6:5: located in, IEA
- non-protein coding lnc-TLE3-6:8: located in, IEA
- non-protein coding lnc-TMEM101-1:3: located in, IEA
- non-protein coding lnc-TMEM158-1:1: located in, IEA
- non-protein coding lnc-TMEM167B-1:1: located in, IEA
- non-protein coding lnc-TMEM167B-1:2: located in, IEA
- non-protein coding lnc-TMEM167B-1:4: located in, IEA
- non-protein coding lnc-TMEM167B-1:5: located in, IEA
- non-protein coding lnc-TMEM30A-3:1: located in, IEA
- non-protein coding lnc-TPBG-10:4: located in, IEA
- non-protein coding lnc-TRIM52-1:2: located in, IEA
- non-protein coding lnc-TTC30B-1:13: located in, IEA
- non-protein coding lnc-VSTM5-1:1: located in, IEA
- non-protein coding lnc-VSTM5-1:10: located in, IEA
- non-protein coding lnc-VSTM5-1:11: located in, IEA
- non-protein coding lnc-VSTM5-1:12: located in, IEA
- non-protein coding lnc-VSTM5-1:13: located in, IEA
- non-protein coding lnc-VSTM5-1:14: located in, IEA
- non-protein coding lnc-VSTM5-1:7: located in, IEA
- non-protein coding lnc-VSTM5-1:8: located in, IEA
- non-protein coding lnc-VSTM5-1:9: located in, IEA
- non-protein coding lnc-WBP4-2:10: located in, IEA
- non-protein coding lnc-WBP4-2:9: located in, IEA
- non-protein coding lnc-WDR89-1:1: located in, IEA
- non-protein coding lnc-ZBTB37-2:1: located in, IEA
- non-protein coding lnc-ZIM3-1:1: located in, IEA
- NoRC chromatin remodelling complex: located in, NAS PMID:16678107
- novel transcript: located in, IEA
- novel transcript, antisense to ANKRD45: located in, IEA
- novel transcript, antisense to C7orf33 and CNTNAP2: located in, IEA
- novel transcript, antisense to PRKAA1 and TTC33: located in, IEA
- novel transcript, antisense to RPL23A: located in, IEA
- novel transcript, antisense to TGIF1: located in, IEA
- novel transcript, antisense to TMEM158: located in, IEA
- Nucleolar exosome complex, EXOSC10 variant: located in, IDA PMID:20531386
- partial E1c small nucleolar RNA: located in, IEA
- partial lnc-HZ01: located in, IEA
- partial non-coding RNA: located in, IEA
- piR-43176: located in, IEA
- Prader Willi/Angelman region RNA 5 (PWAR5): located in, IEA
- PREDICTED lncRNA (TCONS_00014993): located in, IEA
- PREDICTED lncRNA (TCONS_00014994): located in, IEA
- PREDICTED lncRNA (TCONS_00014995): located in, IEA
- PREDICTED lncRNA (TCONS_00014996): located in, IEA
- PREDICTED lncRNA (TCONS_00014997): located in, IEA
- PREDICTED lncRNA (TCONS_00015002): located in, IEA
- PREDICTED lncRNA (TCONS_00021998): located in, IEA
- PREDICTED lncRNA (TCONS_00046951): located in, IEA
- PREDICTED lncRNA (TCONS_00046952): located in, IEA
- PREDICTED lncRNA (TCONS_00046953): located in, IEA
- PREDICTED lncRNA (TCONS_00076174): located in, IEA
- PREDICTED lncRNA (TCONS_00085949): located in, IEA
- PREDICTED lncRNA (TCONS_00085950): located in, IEA
- PREDICTED lncRNA (TCONS_00085956): located in, IEA
- PREDICTED lncRNA (TCONS_00107444): located in, IEA
- PREDICTED lncRNA (TCONS_00107452): located in, IEA
- PREDICTED lncRNA (TCONS_00107453): located in, IEA
- PREDICTED lncRNA (TCONS_00118882): located in, IEA
- PREDICTED lncRNA (TCONS_00243688): located in, IEA
- PREDICTED lncRNA (TCONS_00243690): located in, IEA
- Ribosome biogenesis complex: located in, IDA PMID:36411431
- RPL30 antisense RNA 1 (RPL30-AS1): located in, IEA
- RUNDC3A antisense RNA 1: located in, IEA
- RUNDC3A antisense RNA 1 (RUNDC3A-AS1): located in, IEA
- scRNA (ENSG00000281159.1): located in, IEA
- SIN3-HDAC complex associated factor (ENSG00000276371.2): located in, IEA
- small nucleolar RNA host gene 1: located in, IEA
- small nucleolar RNA host gene 10: located in, IEA
- small nucleolar RNA host gene 14: located in, IEA
- small nucleolar RNA host gene 16: located in, IEA
- small nucleolar RNA host gene 17: located in, IEA
- small nucleolar RNA host gene 19: located in, IEA
- small nucleolar RNA host gene 22: located in, IEA
- small nucleolar RNA host gene 25: located in, IEA
- small nucleolar RNA host gene 29: located in, IEA
- small nucleolar RNA host gene 8: located in, IEA
- small nucleolar RNA host gene 9 (ENSG00000291945.1): located in, IEA
- small nucleolar RNA SCARNA9: located in, IEA
- small nucleolar RNA SCARNA9L1: located in, IEA
- small nucleolar RNA SNORA48L10: located in, IEA
- small nucleolar RNA SNORA67L3: located in, IEA
- small nucleolar RNA SNORA70BL3: located in, IEA
- small nucleolar RNA SNORA70EL4: located in, IEA
- small nucleolar RNA SNORD19B: located in, IEA
- small nucleolar RNA SNORD3@L20: located in, IEA
- small nucleolar RNA SNORD3@L25: located in, IEA
- small nucleolar RNA SNORD3@L3: located in, IEA
- small nucleolar RNA SNORD3@L32: located in, IEA
- small nucleolar RNA SNORD3@L40: located in, IEA
- small nucleolar RNA SNORD3@L41: located in, IEA
- small nucleolar RNA SNORD3@L46: located in, IEA
- small nucleolar RNA SNORD3@L48: located in, IEA
- small nucleolar RNA SNORD3L1: located in, IEA
- small nucleolar RNA SNORD3L2: located in, IEA
- small nucleolar RNA SNORD3L4: located in, IEA
- small nucleolar RNA SNORD3L6: located in, IEA
- Small nucleolar RNA U3: located in, IEA
- Small nucleolar RNA U3 (ENSG00000274581.1, ENSG00000275154.1): located in, IEA
- Small nucleolar RNA U3 (ENSG00000277205.1): located in, IEA
- small nucleolar RNA, C/D box 3A: located in, IEA
- small nucleolar RNA, C/D box 3B-1: located in, IEA
- small nucleolar RNA, C/D box 3C: located in, IEA
- small nucleolar RNA, C/D box 3E (SNORD3E): located in, IEA
- Small ribosomal subunit processome: located in, NAS PMID:34516797
- SMP1: located in, IEA
- sno-lncRNA1: located in, IEA
- sno-lncRNA2: located in, IEA
- sno-lncRNA3: located in, IEA
- sno-lncRNA5: located in, IEA
- snoRNA (ENSG00000277492.1): located in, IEA
- snoRNA-U13-related: located in, IEA
- sRNA (ENSG00000275666.1): located in, IEA
- sRNA (ENSG00000276015.1): located in, IEA
- sRNA (ENSG00000276105.1): located in, IEA
- sRNA (ENSG00000276494.1): located in, IEA
- STX5 divergent transcript: located in, IEA
- U24 SnoRNA: located in, IEA
- U3 small nuclear RNA: located in, IEA
- U87 small nuclear RNA: located in, IEA
- UBL7 divergent transcript: located in, IEA
- X active specific transcript: located in, IEA
- ZSCAN16 antisense RNA 1: located in, IEA

Further genes annotated to more specific terms (65):
- CEMIP (cell migration inducing hyaluronidase 1)
- TAF1D (TATA-box binding protein associated factor, RNA polymerase I subunit D)
- HOXB5 (homeobox B5)
- TAX1BP3 (Tax1 binding protein 3)
- BCL9L (BCL9 like)
- CNTNAP5 (contactin associated protein family member 5)
- DEAF1 (DEAF1 transcription factor)
- GTF3C3 (general transcription factor IIIC subunit 3)
- YY1 (YY1 transcription factor)
- DCAF1 (DDB1 and CUL4 associated factor 1)
- ORC6 (origin recognition complex subunit 6)
- KMT5B (lysine methyltransferase 5B)
- FKBP6 (FKBP prolyl isomerase family member 6 (inactive))
- RGS22 (regulator of G protein signaling 22)
- AFF4 (ALF transcription elongation factor 4)
- PLRG1 (pleiotropic regulator 1)
- NR4A1 (nuclear receptor subfamily 4 group A member 1)
- TAF4B (TATA-box binding protein associated factor 4b)
- THYN1 (thymocyte nuclear protein 1)
- APEX2 (apurinic/apyrimidinic endodeoxyribonuclease 2)
- ZNF174 (zinc finger protein 174)
- RRP7BP (ribosomal RNA processing 7 homolog B, pseudogene)
- BNC2 (basonuclin zinc finger protein 2)
- CSNK2B (casein kinase 2 beta)
- ZNF385B (zinc finger protein 385B)
- BTBD10 (BTB domain containing 10)
- CAMK4 (calcium/calmodulin dependent protein kinase IV)
- TBP (TATA-box binding protein)
- PAK6 (p21 (RAC1) activated kinase 6)
- LEO1 (LEO1 component of Paf1/RNA polymerase II complex)
- UBE2N (ubiquitin conjugating enzyme E2 N)
- CDK7 (cyclin dependent kinase 7)
- IP6K1 (inositol hexakisphosphate kinase 1)
- DSN1 (DSN1 component of MIS12 kinetochore complex)
- TRIM41 (tripartite motif containing 41)
- NFIC (nuclear factor I C)
- PPARA (peroxisome proliferator activated receptor alpha)
- ESRRA (estrogen related receptor alpha)
- FOXL2NB (FOXL2 neighbor)
- CLEC3B (C-type lectin domain family 3 member B)
- FOXJ2 (forkhead box J2)
- NFKBIE (NFKB inhibitor epsilon)
- USP44 (ubiquitin specific peptidase 44)
- TIAM2 (TIAM Rac1 associated GEF 2)
- TRAF4 (TNF receptor associated factor 4)
- SMAD7 (SMAD family member 7)
- PAF1 (PAF1 component of Paf1/RNA polymerase II complex)
- FOXA1 (forkhead box A1)
- SESN1 (sestrin 1)
- ZNF112 (zinc finger protein 112)
- RNMT (RNA guanine-7 methyltransferase)
- INO80C (INO80 complex subunit C)
- KDM4A (lysine demethylase 4A)
- CHCHD1 (coiled-coil-helix-coiled-coil-helix domain containing 1)
- MLLT1 (MLLT1 super elongation complex subunit)
- IP6K2 (inositol hexakisphosphate kinase 2)
- WDR33 (WD repeat domain 33)
- RAE1 (ribonucleic acid export 1)
- EEF1D (eukaryotic translation elongation factor 1 delta)
- RPL21 (ribosomal protein L21)
- NHEJ1 (non-homologous end joining factor 1)
- NUAK1 (NUAK family kinase 1)
- DEPDC1 (DEP domain containing 1)
- AKNA (AT-hook transcription factor)
- NFIB (nuclear factor I B)

GO term: nucleolus
A small, dense body one or more of which are present in the nucleus of eukaryotic cells. It is rich in RNA and protein, is not bounded by a limiting membrane, and is not seen during mitosis. Its prime function is the transcription of the nucleolar DNA into 45S ribosomal-precursor RNA, the processing of this RNA into 5.8S, 18S, and 28S components of ribosomal RNA, and the association of these components with 5S RNA and proteins synthesized outside the nucleolus. This association results in the formation of ribonucleoprotein precursors; these pass into the cytoplasm and mature into the 40S and 60S subunits of the ribosome.
Identifier: GO:0005730
Parent terms: is a intracellular membraneless organelle; part of nuclear lumen
Child terms with annotated genes: RNA polymerase I transcription regulator complex (6); fibrillar center (108); dense fibrillar component (2); granular component (6); nucleolar ribonuclease P complex (10); RNA polymerase I complex (13); nucleolar chromatin (1); box H/ACA snoRNP complex (4); small-subunit processome (74); Pwp2p-containing subcomplex of 90S preribosome (6); t-UTP complex (6); UTP-C complex (3); Mpp10 complex (3); eNoSc complex (3); PeBoW complex (3); nucleolar exosome (RNase complex) (10); B-WICH complex (8)
